Organism: Homo sapiens
Source: Enrichr library Orphanet Augmented 2021
Set type: genes associated with a disease
Resource: http://www.orphadata.org/

Genes (101):
- ZNF280D (zinc finger protein 280D)
- FBXO15 (F-box protein 15)
- NOPCHAP1 (NOP protein chaperone 1)
- ASTN2 (astrotactin 2)
- CCDC30 (coiled-coil domain containing 30)
- ABCC9 (ATP binding cassette subfamily C member 9)
- ABCA8 (ATP binding cassette subfamily A member 8)
- SPINK9 (serine peptidase inhibitor Kazal type 9)
- SKINT1L (Skint1 like (pseudogene))
- DMAC2L (distal membrane arm assembly component 2 like)
- KCNB1 (potassium voltage-gated channel subfamily B member 1)
- TMEM45A (transmembrane protein 45A)
- AGO3 (argonaute RISC catalytic component 3)
- RFTN2 (raftlin family member 2)
- CYP46A1 (cytochrome P450 family 46 subfamily A member 1)
- CCDC144A (coiled-coil domain containing 144A)
- N4BP2L2 (NEDD4 binding protein 2 like 2)
- ATP9B (ATPase phospholipid transporting 9B)
- CFAP69 (cilia and flagella associated protein 69)
- TBC1D8B (TBC1 domain family member 8B)
- GADL1 (GAD like acidic amino acid decarboxylase 1)
- DIPK2B (divergent protein kinase domain 2B)
- EFCAB6 (EF-hand calcium binding domain 6)
- AP002962
- FAM228B (family with sequence similarity 228 member B)
- C1QTNF7 (C1q and TNF related 7)
- CFAP54 (cilia and flagella associated protein 54)
- KIAA1328 (KIAA1328)
- WDPCP (WD repeat containing planar cell polarity effector)
- PCDHGA8 (protocadherin gamma subfamily A, 8)
- RPAP2 (RNA polymerase II associated protein 2)
- ITIH5 (inter-alpha-trypsin inhibitor heavy chain 5)
- ZC3H11D (zinc finger CCCH-type containing 11D)
- SLC25A16 (solute carrier family 25 member 16)
- KPNA5 (karyopherin subunit alpha 5)
- KANSL1L (KAT8 regulatory NSL complex subunit 1 like)
- ASB3 (ankyrin repeat and SOCS box containing 3)
- ADAMTS4 (ADAM metallopeptidase with thrombospondin type 1 motif 4)
- GALR1 (galanin receptor 1)
- TRMT9B (tRNA methyltransferase 9B (putative))
- ABCA9 (ATP binding cassette subfamily A member 9)
- CAPS2 (calcyphosine 2)
- ASPN (asporin)
- FRK (fyn related Src family tyrosine kinase)
- ZBTB20 (zinc finger and BTB domain containing 20)
- AP000769
- MROH7 (maestro heat like repeat family member 7)
- MBD5 (methyl-CpG binding domain protein 5)
- OPHN1 (oligophrenin 1)
- SPTLC3 (serine palmitoyltransferase long chain base subunit 3)
- ACSM2A (acyl-CoA synthetase medium chain family member 2A)
- TMEM182 (transmembrane protein 182)
- FAM47E (family with sequence similarity 47 member E)
- ZDHHC15 (zDHHC palmitoyltransferase 15)
- ZNF471 (zinc finger protein 471)
- FTO (FTO alpha-ketoglutarate dependent dioxygenase)
- SPATA6L (spermatogenesis associated 6 like)
- NEGR1 (neuronal growth regulator 1)
- OLA1P3 (OLA1 pseudogene 3)
- KCNE4 (potassium voltage-gated channel subfamily E regulatory subunit 4)
- ZNF26 (zinc finger protein 26)
- PGM5P2 (phosphoglucomutase 5 pseudogene 2)
- PLN (phospholamban)
- FGF13 (fibroblast growth factor 13)
- NEDD4 (NEDD4 E3 ubiquitin protein ligase)
- ZNF493 (zinc finger protein 493)
- ADAM32 (ADAM metallopeptidase domain 32)
- SHISA9 (shisa family member 9)
- HTN1 (histatin 1)
- MYLK3 (myosin light chain kinase 3)
- FAM241A (family with sequence similarity 241 member A)
- INTU (inturned planar cell polarity protein)
- ADH4 (alcohol dehydrogenase 4 (class II), pi polypeptide)
- TMEM212 (transmembrane protein 212)
- ADAMTSL3 (ADAMTS like 3)
- KCNJ6 (potassium inwardly rectifying channel subfamily J member 6)
- CLN5 (CLN5 lysosomal BMP synthase)
- COL28A1 (collagen type XXVIII alpha 1 chain)
- INMT (indolethylamine N-methyltransferase)
- PRELP (proline and arginine rich end leucine rich repeat protein)
- MIPOL1 (mirror-image polydactyly 1)
- FSIP2 (fibrous sheath interacting protein 2)
- ZSCAN30 (zinc finger and SCAN domain containing 30)
- APOL4 (apolipoprotein L4)
- WTIP (WT1 interacting protein)
- CDKL5 (cyclin dependent kinase like 5)
- CCDC122 (coiled-coil domain containing 122)
- SYNPO2 (synaptopodin 2)
- REXO1L1P (REXO1 like 1, pseudogene)
- ORC4 (origin recognition complex subunit 4)
- MORC4 (MORC family CW-type zinc finger 4)
- HNRNPA1P54 (heterogeneous nuclear ribonucleoprotein A1 pseudogene 54)
- ABCA6 (ATP binding cassette subfamily A member 6)
- ASPA (aspartoacylase)
- MAB21L3 (mab-21 like 3)
- BLOC1S6 (biogenesis of lysosomal organelles complex 1 subunit 6)
- CYP3A5 (cytochrome P450 family 3 subfamily A member 5)
- LRRC2 (leucine rich repeat containing 2)
- SPP2 (secreted phosphoprotein 2)
- MAGI2 (membrane associated guanylate kinase, WW and PDZ domain containing 2)
- PCDHA4 (protocadherin alpha 4)

Set: Acromegaloid facial appearance syndrome ORPHA:965
